Organism: Homo sapiens
Source: miEAA, miRTarBase mature

microRNAs (2):
- hsa-let-7e-5p
- hsa-miR-335-5p

microRNA set: PRAMEF13
